dibutyl phthalate binding
Drosophila melanogaster, Gene Ontology annotations

Binding to dibutyl phthalate, C(16)H(22)O(4).

Identifier: GO:0035275
Synonyms: DBP binding; phthalic acid dibutyl ester binding
Parent terms: is a binding
Aspect: molecular function
Evidence codes: IBA biological aspect of ancestor; IDA direct assay

Genes annotated directly (2):
- lush (lush): enables, IDA PMID:14759510; IBA
- Obp19a (Odorant-binding protein 19a): enables, IBA
